Compound: Tofacitinib
Species: Homo sapiens
Database: DSigDB
Evidence: kinase inhibitor profiling, RBC panel

Targets (4):
- JAK3 (Janus kinase 3): 1.93% of control activity at 0.5uM
- JAK2 (Janus kinase 2): 5.14% of control activity at 0.5uM
- TYK2 (tyrosine kinase 2): 12.04% of control activity at 0.5uM
- JAK1 (Janus kinase 1): 2.3% of control activity at 0.5uM
